Nanog (Nanog homeobox)
Mus musculus, TransmiR v3, literature

Activated microRNAs (6):
- mmu-mir-19b-1: PMID 24076654
- mmu-mir-19a: PMID 24076654
- mmu-mir-92a-1: PMID 24076654
- mmu-mir-20a: PMID 24076654
- mmu-mir-18a: PMID 24076654
- mmu-mir-17: PMID 24076654

Regulated microRNAs, direction not stated (20):
- mmu-mir-302c: PMID 18692474
- mmu-mir-293: PMID 18692474
- mmu-mir-92a-2: PMID 18692474
- mmu-mir-302b: PMID 18692474
- mmu-mir-290b: PMID 18692474
- mmu-mir-20b: PMID 18692474
- mmu-mir-291a: PMID 18692474
- mmu-mir-294: PMID 18692474
- mmu-mir-19b-2: PMID 18692474
- mmu-mir-291b: PMID 18692474
- mmu-mir-106a: PMID 18692474
- mmu-mir-292b: PMID 18692474
- mmu-mir-367: PMID 18692474
- mmu-mir-295: PMID 18692474
- mmu-mir-363: PMID 18692474
- mmu-mir-290a: PMID 18692474
- mmu-mir-292a: PMID 18692474
- mmu-mir-9-2: PMID 18692474
- mmu-mir-302a: PMID 18692474
- mmu-mir-302d: PMID 18692474
